# FBP1 (fructose-bisphosphatase 1)

Organism: Homo sapiens
Source: ChIP-Atlas target genes
Method: ChIP-seq peaks within 1 kb of the transcription start site, averaged over public experiments; at most 1,000 genes are listed

Genes ranked by mean peak score (5):
USP17L22, USP17L20, GAGE2C, GAGE2B, GAGE2A
